GO0032728 positive regulation of interferon beta production
Homo sapiens, miEAA, miRWalk GO mature

microRNAs (41):
- hsa-let-7b-5p
- hsa-let-7e-5p
- hsa-let-7i
- hsa-let-7i-5p
- hsa-miR-1-3p
- hsa-miR-105-5p
- hsa-miR-106b-5p
- hsa-miR-10a-5p
- hsa-miR-124-3p
- hsa-miR-130b-5p
- hsa-miR-146a-5p
- hsa-miR-149-5p
- hsa-miR-155-5p
- hsa-miR-15b-5p
- hsa-miR-16-5p
- hsa-miR-181a-5p
- hsa-miR-186-5p
- hsa-miR-192-5p
- hsa-miR-19a-3p
- hsa-miR-19b-3p
- hsa-miR-200c-3p
- hsa-miR-21-5p
- hsa-miR-215-5p
- hsa-miR-221-3p
- hsa-miR-26b-5p
- hsa-miR-296-3p
- hsa-miR-29b-3p
- hsa-miR-320a-3p
- hsa-miR-335-5p
- hsa-miR-375-3p
- hsa-miR-383-5p
- hsa-miR-421
- hsa-miR-424-5p
- hsa-miR-505-5p
- hsa-miR-615-3p
- hsa-miR-629-3p
- hsa-miR-769-3p
- hsa-miR-92a-3p
- hsa-miR-92b-3p
- hsa-miR-93-5p
- hsa-miR-99a-5p
